hemopericardium
Mus musculus (genes given as human orthologs), Harmonizome dataset MPO Gene-Phenotype Associations

A pericardial effusion that results from blood in the pericardial sac. (Human Disease Ontology, DOID_11482)

Link: http://www.informatics.jax.org/searches/Phat.cgi?id=MP:0005244
Set type: phenotype
Association: gene-phenotype associations from phenotyping studies of knockout mice
Measurement: association by various assays depending on phenotype

Genes (35):
ANKRD17, BRAF, CASP8, CBFB, CCM2, CXADR, F2, F2R, FBN1, FLT4, GAB1, HAND1, HEG1, HOPX, HSPG2, ITGB8, JUP, LATS2, LPAR4, MUS81, NACA, PKD1, PKP2, RHEB, RTEL1,
RUNX1, TBXT, TCF21, TDG, TGFBR1, TGFBR2, TMSB4X, WASF2, WT1, XIAP
